# voltage-gated chloride channel activity

Organism: Macaca mulatta
Source: Gene Ontology annotations
Aspect: molecular function
Evidence codes: IBA biological aspect of ancestor; IEA electronic annotation

Enables the transmembrane transfer of a chloride ion by a voltage-gated channel. A voltage-gated channel is a channel whose open state is dependent on the voltage across the membrane in which it is embedded.

Genes annotated directly (2):
- CLCN6 (chloride voltage-gated channel 6): enables, IEA; IBA
- TMC4 (transmembrane channel like 4): enables, IBA

Genes annotated directly: enables, IEA (5):
- ANO1 (anoctamin 1)
- ANO6 (anoctamin 6)
- CLCN3 (chloride voltage-gated channel 3)
- CLCN4 (chloride voltage-gated channel 4)
- CLCNKB (chloride voltage-gated channel Kb)

Genes annotated directly: enables, IBA; IEA (4):
CLCN1, CLCN2, CLCN5, LOC703259

Identifier: GO:0005247
Synonyms: voltage gated chloride channel activity; voltage-dependent chloride channel activity
Parent terms: is a chloride channel activity; is a voltage-gated monoatomic anion channel activity
